Gene list: TG(18:2(9Z,12Z)/20:2n6/20:4(8Z,11Z,14Z,17Z))
Species: Homo sapiens
Database: Harmonizome dataset HMDB Metabolites of Enzymes
Link: http://www.hmdb.ca/metabolites/HMDB52661
Set type: metabolite
Association: protein-metabolite associations by manual literature curation
Measurement: association by literature curation

Genes (34):
- APOA1 (apolipoprotein A1)
- APOA4 (apolipoprotein A4)
- APOA5 (apolipoprotein A5)
- APOB (apolipoprotein B)
- APOC3 (apolipoprotein C3)
- APOE (apolipoprotein E)
- CD36 (CD36 molecule (CD36 blood group))
- CEL (carboxyl ester lipase)
- CES1 (carboxylesterase 1)
- CETP (cholesteryl ester transfer protein)
- CPT1A (carnitine palmitoyltransferase 1A)
- CPT1B (carnitine palmitoyltransferase 1B)
- CPT2 (carnitine palmitoyltransferase 2)
- DGAT1 (diacylglycerol O-acyltransferase 1)
- DGAT2 (diacylglycerol O-acyltransferase 2)
- LIPA (lipase A, lysosomal acid type)
- LIPC (lipase C, hepatic type)
- LIPE (lipase E, hormone sensitive type)
- LIPF (lipase F, gastric type)
- LIPG (lipase G, endothelial type)
- LPL (lipoprotein lipase)
- MGLL (monoglyceride lipase)
- MOGAT1 (monoacylglycerol O-acyltransferase 1)
- MOGAT2 (monoacylglycerol O-acyltransferase 2)
- MOGAT3 (monoacylglycerol O-acyltransferase 3)
- MTTP (microsomal triglyceride transfer protein)
- P4HB (prolyl 4-hydroxylase subunit beta)
- PLB1 (phospholipase B1)
- PNLIP (pancreatic lipase)
- PNLIPRP1 (pancreatic lipase related protein 1)
- PNLIPRP2 (pancreatic lipase related protein 2 (gene/pseudogene))
- PNPLA3 (patatin like domain 3, 1-acylglycerol-3-phosphate O-acyltransferase)
- PNPLA4 (patatin like domain 4, phospholipase and triacylglycerol lipase)
- SLC27A1 (solute carrier family 27 member 1)
